Organism: Rattus norvegicus
Source: Alliance of Genome Resources disease annotations
Evidence codes: IEA electronic annotation

Associated genes (1):
- Pomc (proopiomelanocortin): implicated via orthology, IEA based on POMC (Hsa)

Disease: early-onset obesity, adrenal insufficiency, and red hair
A syndrome that is characterized by early-onset obesity due to severe hyperphagia, pigmentary abnormalities, mainly pale skin and red hair, and secondary hypocortisolism and that has material basis in homozygous or compound heterozygous mutation in the POMC gene on chromosome 2p23.
Identifier: DOID:0051068
Synonyms: OBAIRH; obesity, adrenal insufficiency, and red hair due to POMC deficiency; OBESITY DUE TO PRO-OPIOMELANOCORTIN DEFICIENCY; OBESITY, EARLY-ONSET, WITH ADRENAL INSUFFICIENCY AND RED HAIR; POMC deficiency; POMC-related condition
Parent terms: is a autosomal recessive disease; is a syndrome; is a Adrenal Insufficiency; is a obesity
